# postsynaptic membrane

Organism: Drosophila melanogaster
Source: Gene Ontology annotations
Aspect: cellular component
Evidence codes: EXP inferred from experiment; IBA biological aspect of ancestor; IDA direct assay; IEA electronic annotation; IMP mutant phenotype; ISS sequence or structural similarity

A specialized area of membrane facing the presynaptic membrane on the tip of the nerve ending and separated from it by a minute cleft (the synaptic cleft). Neurotransmitters cross the synaptic cleft and transmit the signal to the postsynaptic membrane.

Genes annotated directly (29):
- beat-IIa (beaten path IIa): is active in, IDA PMID:38381608
- beat-IIb (beaten path IIb): is active in, IDA PMID:38381608
- beat-IV (beaten path IV): is active in, IDA PMID:38381608
- Cals (Calsyntenin): located in, ISS; IEA; ISS PMID:11161476
- CaMKII (Calcium/calmodulin-dependent protein kinase II): located in, IDA PMID:16413491
- CG11155 (uncharacterized protein): is active in, IMP PMID:38569548 | located in, IEA
- dlg1 (discs large 1): located in, IDA PMID:16413491; IDA PMID:18070911
- Drep2 (DNA fragmentation factor-related protein 2): located in, IDA PMID:25392983
- drpr (draper): located in, EXP PMID:19707574; EXP PMID:22992958; IEA
- Fas2 (Fasciclin 2): located in, IDA PMID:18070911
- GluRIIA (Glutamate receptor IIA): located in, IDA PMID:18070911; IEA
- GluRIIB (Glutamate receptor IIB): located in, IDA PMID:18070911
- lqf (liquid facets): located in, IDA PMID:18796008
- mys (myospheroid): located in, IMP PMID:28219985
- nAChRbeta1 (nicotinic Acetylcholine Receptor beta1): is active in, IBA | located in, IDA PMID:16413491; IEA
- Nlg1 (Neuroligin 1): is active in, IBA | located in, IDA PMID:27838296
- Nlg2 (Neuroligin 2): is active in, IBA | located in, IDA PMID:22426000
- Nmdar1 (NMDA receptor 1): located in, IDA PMID:15823532; IEA
- Nrx-1 (Neurexin 1): located in, EXP PMID:20559439; IEA
- Prosap (prosap): colocalizes with, IBA
- Rdl (Resistant to dieldrin): located in, ISS; IEA
- scrib (scribble): colocalizes with, IBA
- Synd (Syndapin): located in, IDA PMID:19244343
- Syt4 (Synaptotagmin 4): located in, IDA PMID:19822673
- Syx4 (Syntaxin 4): located in, IDA PMID:27223326
- Ten-m (Tenascin major): located in, IDA PMID:22426000; IEA
- unc-13 (unc-13): located in, IDA PMID:12532395
- veli (veli): located in, IDA PMID:15039455
- wls (wntless): located in, EXP PMID:16678096; EXP PMID:18160348; EXP PMID:18193032; EXP PMID:18193037; 2 more

Genes annotated directly: located in, IEA (26):
Ekar, clumsy, GluRIID, CG8916, Dg, GluClalpha, nAChRalpha1, nAChRalpha7, GluRIB, Grd, GABA-B-R3, KaiR1D, nAChRbeta3, GABA-B-R2, GluRIIE, nAChRalpha2, nAChRalpha3, Ktl, nAChRalpha6, mAChR-A, nAChRalpha4, nAChRbeta2, CG43795, Lcch3, nAChRalpha5,
GluRIA

Genes annotated directly: is active in, IBA (7):
- Nlg3 (Neuroligin 3)
- cin (cinnamon)
- Shaw (Shaker cognate w)
- Nlg4 (Neuroligin 4)
- slo (slowpoke)
- Shawl (Shaw-like)
- inaE (inactivation no afterpotential E)

Further genes annotated to more specific terms (11):
- Cln7 (Cln7)
- GluRIIC (Glutamate receptor IIC)
- Grik (grik)
- Ir21a (Ionotropic receptor 21a)
- Ir64a (Ionotropic receptor 64a)
- Ir75d (Ionotropic receptor 75d)
- Ir76b (Ionotropic receptor 76b)
- Ir8a (Ionotropic receptor 8a)
- Ir93a (Ionotropic receptor 93a)
- Nmdar2 (NMDA receptor 2)
- siz (schizo)

Identifier: GO:0045211
Synonyms: post-synaptic membrane
Parent terms: is a synaptic membrane; part of postsynapse
Child terms with annotated genes: postsynaptic specialization membrane (22)
